# histone mrna catabolic process

Organism: Homo sapiens
Source: Harmonizome dataset GO Biological Process Annotations
Set type: biological process
Association: gene-biological process associations from curated gene annotations
Measurement: association by literature curation

The chemical reactions and pathways resulting in the breakdown of histone messenger RNA (mRNA). (Gene Ontology, GO_0071044)

Genes (14):
- ERI1 (exoribonuclease 1)
- EXOSC4 (exosome component 4)
- MTPAP (mitochondrial poly(A) polymerase)
- TUT1 (terminal uridylyl transferase 1, U6 snRNA-specific)
- UPF1 (UPF1 RNA helicase and ATPase)
- TENT4B (terminal nucleotidyltransferase 4B)
- TUT4 (terminal uridylyl transferase 4)
- DCP2 (decapping mRNA 2)
- XRN1 (5'-3' exoribonuclease 1)
- ATM (ATM serine/threonine kinase)
- TENT2 (terminal nucleotidyltransferase 2)
- EXOSC10 (exosome component 10)
- TUT7 (terminal uridylyl transferase 7)
- LSM1 (LSM1 homolog, mRNA degradation associated)

Link: http://amigo.geneontology.org/amigo/term/GO:0071044
